UTP binding
Sus scrofa, Gene Ontology annotations

Binding to UTP, uridine 5'-triphosphate.

Identifier: GO:0002134
Parent terms: is a pyrimidine ribonucleotide binding; is a anion binding
Aspect: molecular function
Evidence codes: IEA electronic annotation

Genes annotated directly (1):
- MTPAP (mitochondrial poly(A) polymerase): enables, IEA
